hypogonadotropic hypogonadism
Homo sapiens, DISEASES (Jensen lab), knowledge channel; confidence from 1 to 5

A hypogonadism characterized by a impaired signalling by gonadotrpin relasing hormone.

Identifier: DOID:0090070
Synonyms: CONGENITAL HYPOGONADOTROPIC HYPOGONADISM; congenital idiopathic hypogonadotropic hypogonadism; hypogonadotropic hypogonadism with or without anosmia; hypogonadotropism; isolated congenital gonadotropin deficiency
Parent terms: is a hypogonadism
Child terms with annotated genes: Gordon Holmes syndrome (2); Kallmann syndrome (24)

Genes annotated directly (3):
- SEMA7A (semaphorin 7A (JohnMiltonHagen blood group)): confidence 5, MedlinePlus
- CCDC141 (coiled-coil domain containing 141): confidence 5, MedlinePlus
- AXL (AXL receptor tyrosine kinase): confidence 5, MedlinePlus

Genes annotated directly: confidence 5, MedlinePlus | confidence 4, UniProtKB-KW (17):
ANOS1, CHD7, DUSP6, FEZF1, FGF17, FGF8, FGFR1, FLRT3, HS6ST1, IL17RD, NSMF, PROK2, PROKR2, SEMA3A, SOX10, SPRY4, WDR11

Genes annotated directly: confidence 4, UniProtKB-KW (4):
- NDNF (neuron derived neurotrophic factor)
- GNRH1 (gonadotropin releasing hormone 1)
- SMCHD1 (structural maintenance of chromosomes flexible hinge domain containing 1)
- TCF12 (transcription factor 12)

Further genes annotated to more specific terms (2):
- PNPLA6 (patatin like domain 6, lysophospholipase)
- RNF216 (ring finger protein 216)
